Organism: Homo sapiens
Source: Harmonizome dataset COSMIC Cell Line Gene CNV Profiles
Set type: cell line
Association: gene-cell line associations by copy number variation of gene across cell lines
Measurement: copy number variation by microarray

High copy number (125):
- XRCC6P5 (X-ray repair cross complementing 6 pseudogene 5)
- BRWD3 (bromodomain and WD repeat domain containing 3)
- TENT5D (terminal nucleotidyltransferase 5D)
- GUCY2F (guanylate cyclase 2F, retinal)
- CLDN2 (claudin 2)
- GPRASP1 (G protein-coupled receptor associated sorting protein 1)
- GPRASP2 (G protein-coupled receptor associated sorting protein 2)
- MORC4 (MORC family CW-type zinc finger 4)
- NXF4 (nuclear RNA export factor 4 (pseudogene))
- RTL9 (retrotransposon Gag like 9)
- GPRASP3 (G protein-coupled receptor associated sorting protein family member 3)
- ARMCX5 (armadillo repeat containing X-linked 5)
- ARMCX5-GPRASP2 (ARMCX5-GPRASP2 readthrough)
- TMEM35A (transmembrane protein 35A)
- DNAAF6 (dynein axonemal assembly factor 6)
- TBC1D8B (TBC1 domain family member 8B)
- CSTF2 (cleavage stimulation factor subunit 2)
- DRP2 (dystrophin related protein 2)
- NUP62CL (nucleoporin 62 C-terminal like)
- TIMM8A (translocase of inner mitochondrial membrane 8A)
- ARMCX1 (armadillo repeat containing X-linked 1)
- CENPI (centromere protein I)
- ARMCX3 (armadillo repeat containing X-linked 3)
- ARMCX4 (armadillo repeat containing X-linked 4)
- RPL36A-HNRNPH2 (RPL36A-HNRNPH2 readthrough)
- HNRNPH2 (heterogeneous nuclear ribonucleoprotein H2)
- STAG2 (STAG2 cohesin complex component)
- TRMT2B (tRNA methyltransferase 2B)
- ARMCX6 (armadillo repeat containing X-linked 6)
- BTK (Bruton tyrosine kinase)
- XKRX (XK related X-linked)
- RADX (RPA1 related single stranded DNA binding protein, X-linked)
- SERPINA7 (serpin family A member 7)
- RIPPLY1 (ripply transcriptional repressor 1)
- RBM41 (RNA binding motif protein 41)
- NOX1 (NADPH oxidase 1)
- GLA (galactosidase alpha)
- ARL13A (ARF like GTPase 13A)
- TRPC5 (transient receptor potential cation channel subfamily C member 5)
- RNF128 (ring finger protein 128)
- RTL4 (retrotransposon Gag like 4)
- TAF7L (TATA-box binding protein associated factor 7 like)
- TENM1 (teneurin transmembrane protein 1)
- RPL36A (ribosomal protein L36a)
- PWWP3B (PWWP domain containing 3B)
- AMOT (angiomotin)
- MIR4329 (microRNA 4329)
- LHFPL1 (LHFPL tetraspan subfamily member 1)
- SH2D1A (SH2 domain containing 1A)
- GRIA3 (glutamate ionotropic receptor AMPA type subunit 3)
- MIR448 (microRNA 448)
- LOC642776
- THOC2 (THO complex subunit 2)
- AGTR2 (angiotensin II receptor type 2)
- MIR1277 (microRNA 1277)
- PLS3 (plastin 3)
- MIR1911 (microRNA 1911)
- XIAP (X-linked inhibitor of apoptosis)
- MIR1298 (microRNA 1298)
- DOCK11 (dedicator of cytokinesis 11)
- WDR44 (WD repeat domain 44)
- KLHL13 (kelch like family member 13)
- SLC6A14 (solute carrier family 6 member 14)
- KLHL4 (kelch like family member 4)
- FAM133A (family with sequence similarity 133 member A)
- POU3F4 (POU class 3 homeobox 4)
- PCDH11X (protocadherin 11 X-linked)
- TEX13A (testis expressed 13A)
- IL1RAPL2 (interleukin 1 receptor accessory protein like 2)
- NAP1L3 (nucleosome assembly protein 1 like 3)
- LOC643486
- NRK (Nik related kinase)
- BEX3 (brain expressed X-linked 3)
- MIR3978 (microRNA 3978)
- TCEAL9 (transcription elongation factor A like 9)
- PLP1 (proteolipid protein 1)
- RAB9B (RAB9B, member RAS oncogene family)
- BEX2 (brain expressed X-linked 2)
- BEX4 (brain expressed X-linked 4)
- BEX1 (brain expressed X-linked 1)
- LINC00630 (long independently transcribed non-coding RNA 630)
- RAB40A (RAB40A, member RAS oncogene family)
- TCEAL3 (transcription elongation factor A like 3)
- TCEAL7 (transcription elongation factor A like 7)
- NXF3 (nuclear RNA export factor 3)
- TCEAL5 (transcription elongation factor A like 5)
- TCEAL8 (transcription elongation factor A like 8)
- TCEAL1 (transcription elongation factor A like 1)
- H2BW1 (H2B.W histone 1)
- PCDH19 (protocadherin 19)
- TMEM164 (transmembrane protein 164)
- ZCCHC18 (zinc finger CCHC-type containing 18)
- RAB40AL (RAB40A like)
- H2BW4P (H2B.W histone 4, pseudogene)
- TMEM31 (transmembrane protein 31)
- SNORD96B (small nucleolar RNA, C/D box 96B)
- AMMECR1 (AMMECR nuclear protein 1)
- MORF4L2 (mortality factor 4 like 2)
- SYTL4 (synaptotagmin like 4)
- LOC286437 (uncharacterized LOC286437)
- GLRA4 (glycine receptor alpha 4 (pseudogene))
- MORF4L2-AS1 (MORF4L2 antisense RNA 1)
- FAM199X (family with sequence similarity 199, X-linked)
- ESX1 (ESX homeobox 1)
- SLC25A53 (solute carrier family 25 member 53)
- H2BW2 (H2B.W histone 2)
- TCEAL4 (transcription elongation factor A like 4)
- TMSB15B (thymosin beta 15B)
- TNMD (tenomodulin)
- TSPAN6 (tetraspanin 6)
- SRPX2 (sushi repeat containing protein X-linked 2)
- SNORA35 (small nucleolar RNA, H/ACA box 35)
- MIR764 (microRNA 764)
- MIR1912 (microRNA 1912)
- HTR2C (5-hydroxytryptamine receptor 2C)
- MIR1264 (microRNA 1264)
- PABPC5 (poly(A) binding protein cytoplasmic 5)
- CPXCR1 (CPX chromosome region candidate 1)
- POF1B (POF1B actin binding protein)
- ZNF711 (ZFX family zinc finger ZNF711)
- TGIF2LX (TGFB induced factor homeobox 2 like X-linked)
- DACH2 (dachshund family transcription factor 2)
- CHM (CHM Rab escort protein)
- MIR1256 (microRNA 1256)
- SNORA9 (small nucleolar RNA, H/ACA box 9)

Low copy number (6):
- CFHR4 (complement factor H related 4)
- ZNF705A (zinc finger protein 705A)
- FAM66A (family with sequence similarity 66 member A)
- LOC649352 (ubiquitin carboxyl-terminal hydrolase 17-like protein 2-like)
- CNTNAP3B (contactin associated protein family member 3B)
- BTNL3 (butyrophilin like 3)

Gene list: NMC-G1
